# monoatomic anion transmembrane transporter activity

Organism: Xenopus laevis
Source: Gene Ontology annotations
Aspect: molecular function
Evidence codes: IEA electronic annotation

Enables the transfer of a negatively charged ion from one side of a membrane to the other.

Genes annotated directly: enables, IEA (10):
- slc4a1.L (solute carrier family 4 member 1 (Diego blood group) L homeolog)
- slc4a1.S (solute carrier family 4 member 1 (Diego blood group)S homeolog)
- slc4a2.S (solute carrier family 4 (anion exchanger), member 2 S homeolog)
- slc4a3.L (solute carrier family 4 (anion exchanger), member 3 L homeolog)
- slc4a4.L (solute carrier family 4 member 4 L homeolog)
- slc4a4.S (solute carrier family 4 member 4 S homeolog)
- slc4a7.L (solute carrier family 4, sodium bicarbonate cotransporter, member 7 L homeolog)
- slc4a7.S (solute carrier family 4, sodium bicarbonate cotransporter, member 7 S homeolog)
- slc4a8.S (solute carrier family 4, sodium bicarbonate cotransporter, member 8 S homeolog)
- slc4a9.L (solute carrier family 4 member 9 L homeolog)

Further genes annotated to more specific terms (62):
best1.L, vdac2.S, best2.L, clcn5.L, glrb.L, slc12a6.S, vdac3.L, slc17a7.S, slc12a8.L, slc12a3l.S, clcn7.L, best2.S, slc12a5.L, XB5799637.L, slc12a4.L, clca3p.S, ttyh3.S, ttyh3.L, clca1.L, slc6a12.L, vdac1.S, slc5a5.L, slc12a1.L, slc6a2.S, glra3.L,
slc6a4.S, pacc1.L, slc12a5.S, clcn6.L, cftr.L, gabrb3.S, slc12a9.L, glra2.S, glrb.S, ttyh2.S, clcn2.S, best3.L, clca4.L, abcc4.L, gabrb2.L, glra2.L, slc12a2.L, clca1.2.L, slc6a3.S, lrrc8e.L, clca3p.L, slc6a1l.S, slc6a4.L, glra3.S, slc12a4.S,
best4.L, ttyh1.L, ttyh1.S, slc19a1.L, clcn3.L, vdac1.L, slc12a2.S, clca1.3.L, gabrb1.L, slc6a1.S, clcn3.S, cftr.S

Identifier: GO:0008509
Synonyms: anion transporter activity
Parent terms: is a monoatomic ion transmembrane transporter activity
Child terms with annotated genes: monoatomic anion channel activity (41); folate:monoatomic anion antiporter activity (1); chloride transmembrane transporter activity (56); iodide transmembrane transporter activity (1); monoatomic anion:monoatomic cation symporter activity (19); bicarbonate:monoatomic anion antiporter activity (1)
